# SLC17A5

Organism: Homo sapiens
Source: miEAA, miRTarBase mature

microRNAs (16):
- hsa-miR-633
- hsa-miR-142-3p
- hsa-miR-940
- hsa-miR-335-5p
- hsa-miR-26b-5p
- hsa-miR-4255
- hsa-miR-124-3p
- hsa-miR-323a-3p
- hsa-miR-6808-5p
- hsa-miR-21-5p
- hsa-miR-1827
- hsa-miR-4328
- hsa-miR-6893-5p
- hsa-miR-6504-3p
- hsa-miR-6866-5p
- hsa-miR-98-5p
